Organism: Homo sapiens
Source: Rat Genome Database disease ontology annotations
Evidence codes: IAGP association of genotype and phenotype

Genes annotated directly (1):
- CD79A (CD79a molecule): IAGP from ClinVar; IAGP from OMIM; IAGP from ClinVar PMID:10525050; 3 more

Disease: agammaglobulinemia 3
An agammaglobulinemia that has material basis in homozygous mutation in the CD79A gene on chromosome 19q13.2.
Identifier: DOID:0081137
Synonyms: Agammaglobulinemia 3, Autosomal Recessive; AGAMMAGLOBULINEMIA, AUTOSOMAL RECESSIVE, DUE TO CD79A DEFECT; AGM3; CD79A-RELATED CONDITION
Parent terms: is a autosomal recessive disease; is a agammaglobulinemia
